Set: Bethanechol
Species: Homo sapiens
Database: Harmonizome dataset DrugBank Drug Targets
Description: The carbamic acid ester of 2-methylcholine. A slowly hydrolysed muscarinic agonist with no nicotinic effects, it is used as its chloride salt to increase smooth muscle tone, as in the gastrointestinal tract following abdominal surgery, treatment of gastro-oesophageal reflux disease, and as an alternative to catheterisation in the treatment of non-obstructive urinary retention. (Chemical Entities of Biological Interest Ontology, CHEBI_3084)
Link: http://www.drugbank.ca/drugs/DB01019
Set type: drug
Association: protein-drug associations by manual literature curation
Measurement: association by literature curation

Genes (1):
CHRM2
